Organism: Mus musculus
Source: Mouse Genome Informatics, Mammalian Phenotype annotations of single-gene genotypes

Genes whose perturbation gives this phenotype (16):
- Chtop (chromatin target of PRMT1): Chtop<tm1a(EUCOMM)Wtsi>/Chtop<tm1a(EUCOMM)Wtsi>
- H13 (histocompatibility 13): H13<tm1b(KOMP)Wtsi>/H13<tm1b(KOMP)Wtsi>
- Nsun2 (NOL1/NOP2/Sun domain family member 2): Nsun2<tm1a(EUCOMM)Wtsi>/Nsun2<tm1a(EUCOMM)Wtsi>
- Morc2a (microrchidia 2A): Morc2a<em1(IMPC)Wtsi>/Morc2a<em1(IMPC)Wtsi>
- Sh3pxd2a (SH3 and PX domains 2A): Sh3pxd2a<tm1b(EUCOMM)Wtsi>/Sh3pxd2a<tm1b(EUCOMM)Wtsi>
- Rala (Ras like proto-oncogene A): Rala<tm1a(EUCOMM)Wtsi>/Rala<tm1a(EUCOMM)Wtsi>
- Ssr2 (signal sequence receptor, beta): Ssr2<tm1b(EUCOMM)Wtsi>/Ssr2<tm1b(EUCOMM)Wtsi>
- B9d2 (B9 protein domain 2): B9d2<tm1a(EUCOMM)Wtsi>/B9d2<tm1a(EUCOMM)Wtsi>
- Setd5 (SET domain containing 5): Setd5<tm1a(EUCOMM)Wtsi>/Setd5<+>
- Atp11a (ATPase, class VI, type 11A): Atp11a<tm1a(KOMP)Wtsi>/Atp11a<tm1a(KOMP)Wtsi>
- Brd2 (bromodomain containing 2): Brd2<em1(IMPC)Wtsi>/Brd2<em1(IMPC)Wtsi>
- Myo9a (myosin IXa): Myo9a<tm1b(EUCOMM)Wtsi>/Myo9a<tm1b(EUCOMM)Wtsi>
- Ltap1 (lipid transport auxiliary protein 1): 4933434E20Rik<tm1a(EUCOMM)Wtsi>/4933434E20Rik<tm1a(EUCOMM)Wtsi>
- Smg9 (SMG9 nonsense mediated mRNA decay factor): Smg9<tm1b(EUCOMM)Wtsi>/Smg9<tm1b(EUCOMM)Wtsi>
- Npat (nuclear protein in the AT region): Npat<tm1b(EUCOMM)Wtsi>/Npat<tm1b(EUCOMM)Wtsi>
- Polb (polymerase (DNA directed), beta): Polb<tm1a(KOMP)Wtsi>/Polb<tm1a(KOMP)Wtsi>

Phenotype: reduced sympathetic cervical ganglion size
decreased size of one or more of the 3 paravertebral sympathetic ganglia, the superior, middle, and inferior cervical ganglia that provide sympathetic innervation to the smooth muscle, glands, and mucosa of the head
Identifier: MP:0013969
Synonyms: decreased sympathetic carvical ganglion size; diminished sympathetic cervical ganglion material; small sympathetic cervical ganglion
Parent terms: is a abnormal paravertebral ganglion morphology
